GO term: S-methylmethionine-homocysteine S-methyltransferase activity
Species: Mus musculus
Database: Gene Ontology annotations
Description: Catalysis of the reaction: S-methyl-L-methionine + L-homocysteine = 2 L-methionine + H+.
Identifier: GO:0061627
Parent terms: is a S-methyltransferase activity
Aspect: molecular function
Evidence codes: IBA biological aspect of ancestor; IEA electronic annotation; ISO sequence orthology

Genes annotated directly (1):
- Bhmt2 (betaine-homocysteine methyltransferase 2): enables, IBA; IEA; ISO
